Organism: Homo sapiens
Source: Harmonizome dataset HMDB Metabolites of Enzymes
Set type: metabolite
Association: protein-metabolite associations by manual literature curation
Measurement: association by literature curation

Genes (34):
- APOA4 (apolipoprotein A4)
- CES1 (carboxylesterase 1)
- LIPA (lipase A, lysosomal acid type)
- MTTP (microsomal triglyceride transfer protein)
- LIPF (lipase F, gastric type)
- APOA1 (apolipoprotein A1)
- CPT1B (carnitine palmitoyltransferase 1B)
- CPT1A (carnitine palmitoyltransferase 1A)
- PNPLA3 (patatin like domain 3, 1-acylglycerol-3-phosphate O-acyltransferase)
- MOGAT2 (monoacylglycerol O-acyltransferase 2)
- DGAT1 (diacylglycerol O-acyltransferase 1)
- CD36 (CD36 molecule (CD36 blood group))
- PNLIPRP2 (pancreatic lipase related protein 2 (gene/pseudogene))
- LIPC (lipase C, hepatic type)
- LIPG (lipase G, endothelial type)
- PNLIPRP1 (pancreatic lipase related protein 1)
- LIPE (lipase E, hormone sensitive type)
- CETP (cholesteryl ester transfer protein)
- PLB1 (phospholipase B1)
- APOA5 (apolipoprotein A5)
- DGAT2 (diacylglycerol O-acyltransferase 2)
- MOGAT1 (monoacylglycerol O-acyltransferase 1)
- MGLL (monoglyceride lipase)
- APOB (apolipoprotein B)
- PNLIP (pancreatic lipase)
- MOGAT3 (monoacylglycerol O-acyltransferase 3)
- P4HB (prolyl 4-hydroxylase subunit beta)
- APOC3 (apolipoprotein C3)
- CPT2 (carnitine palmitoyltransferase 2)
- CEL (carboxyl ester lipase)
- LPL (lipoprotein lipase)
- SLC27A1 (solute carrier family 27 member 1)
- PNPLA4 (patatin like domain 4, phospholipase and triacylglycerol lipase)
- APOE (apolipoprotein E)

Gene list: TG(22:5(4Z,7Z,10Z,13Z,16Z)/22:6(4Z,7Z,10Z,13Z,16Z,19Z)/20:5(5Z,8Z,11Z,14Z,17Z))
Link: http://www.hmdb.ca/metabolites/HMDB55137
